ES6
Homo sapiens, Harmonizome dataset COSMIC Cell Line Gene CNV Profiles

Set type: cell line
Association: gene-cell line associations by copy number variation of gene across cell lines
Measurement: copy number variation by microarray

Low copy number (9):
- ETS1 (ETS proto-oncogene 1, transcription factor)
- FLI1 (Fli-1 proto-oncogene, ETS transcription factor)
- UGT2B28 (UDP glucuronosyltransferase family 2 member B28)
- DHRS4L1 (dehydrogenase/reductase 4 like 1 (pseudogene))
- DHRS4L2 (dehydrogenase/reductase 4 like 2)
- DHRS4 (dehydrogenase/reductase 4)
- MIR876 (microRNA 876)
- MIR873 (microRNA 873)
- LINGO2 (leucine rich repeat and Ig domain containing 2)
